GO term: sequence-specific mRNA binding
Species: Saccharomyces cerevisiae S288C
Database: Gene Ontology annotations
Description: Binding to messenger RNA (mRNA) of a specific nucleotide composition or a specific sequence motif.
Identifier: GO:1990825
Parent terms: is a mRNA binding
Aspect: molecular function
Evidence codes: IBA biological aspect of ancestor; IDA direct assay; IPI physical interaction

Genes annotated directly (22):
- CRS1 (cysteine--tRNA ligase): enables, IDA PMID:34039240
- GLN4 (glutamine--tRNA ligase): enables, IDA PMID:34039240
- GUS1 (glutamate--tRNA ligase GUS1): enables, IDA PMID:34039240
- WRS1 (tryptophan--tRNA ligase WRS1): enables, IDA PMID:34039240
- FRS1 (phenylalanine--tRNA ligase subunit beta): enables, IDA PMID:34039240
- HTS1 (histidine--tRNA ligase): enables, IDA PMID:34039240
- SUP45 (translation termination factor eRF1): enables, IBA
- ALA1 (alanine--tRNA ligase): enables, IDA PMID:34039240
- YDR341C (arginine--tRNA ligase): enables, IDA PMID:34039240
- ILS1 (isoleucine--tRNA ligase ILS1): enables, IDA PMID:34039240
- SHE3 (She3p): enables, IDA PMID:28092367
- TYS1 (tyrosine--tRNA ligase TYS1): enables, IDA PMID:34039240
- KRS1 (lysine--tRNA ligase KRS1): enables, IDA PMID:34039240
- DED81 (asparagine--tRNA ligase DED81): enables, IDA PMID:34039240
- SHE2 (She2p): enables, IDA PMID:28092367
- VAS1 (valine--tRNA ligase): enables, IDA PMID:34039240
- DPS1 (aspartate--tRNA ligase DPS1): enables, IDA PMID:34039240
- THS1 (threonine--tRNA ligase THS1): enables, IDA PMID:34039240
- GRS1 (glycine--tRNA ligase): enables, IDA PMID:34039240
- CDC60 (leucine--tRNA ligase CDC60): enables, IDA PMID:34039240
- MES1 (methionine--tRNA ligase MES1): enables, IDA PMID:34039240
- SES1 (serine--tRNA ligase SES1): enables, IDA PMID:34039240

Complexes and other annotated entities (1):
- NRD1 snoRNA termination complex: enables, IPI with PIC2 PMID:41261861
